Organism: Rattus norvegicus
Source: MSigDB C2, Enrichment Map gene sets
Note: members projected from human orthologs

Genes (43):
Rhog Gsk3b Snai1 Ccnd1 Aurka Zeb1 Tns1 Git2 Ilk Arhgef7 Cdc37 Xpo1 Zyx Parvb Ilkap Ppp1r12a Ruvbl1 Ctnnb1 Akt1 Parva Jun Hsp90aa1 Myl9 Rac1 Ckap5
Ruvbl2 Parp1 Ppp1r14a Lims2 Pxn Parvg Iqgap1 Arhgef6 Ppp1r14c Creb1 Actn1 Ppp1r14b Rictor Nck2 Tacc3 Naca Elmo2 Diaph1

Pathway: PID_ILK_PATHWAY
